Organism: Homo sapiens
Source: Enrichr library Rummagene signatures
Set type: gene sets mined from supplementary tables of open-access papers
Resource: https://rummagene.com/

Labelled down (425):
ABHD17B, ABLIM1, ACADM, ACO2, ACRBP, ACY3, ADGRG1, AKIRIN1, AKR1B1, ALKBH7, AMT, ANXA6, AOAH, APEX1, APH1A, ARID5A, ARL4C, ARL5B, ARMH1, ATF3, ATG16L2, AVP, AZIN1, B3GNT5, BAALC,
BACH1, BCKDHB, BCL11A, BCL2A1, BCL3, BCL6, BEX1, BEX2, BIN1, BIRC3, BNIP2, BST1, BTBD3, BTBD6, BTG1, BTG2, BTG3, C1QTNF4, C5AR1, CA2, CACFD1, CALCOCO1, CAPN2, CARD19, CBX4,
CCL5, CCNI, CCNL1, CCNT1, CD14, CD33, CD34, CD3D, CD3E, CD40LG, CD68, CD69, CD79A, CD79B, CD83, CD9, CDKN1A, CEACAM3, CEACAM4, CIRBP, CLEC3B, CLEC7A, CLK1, CNST, COQ10B,
CORO1B, CREBRF, CREM, CRHBP, CRTC2, CSGALNACT2, CSRNP1, CTSF, CTSS, CXCL16, CXCR4, CYTH4, CYTIP, DCP1A, DDX3X, DENND5A, DNAJB6, DOK4, DPH1, DUSP15, DUSP2, DUSP5, DYNLL2, EAPP, ELF1,
ELK3, ELN, EPSTI1, EREG, ETS1, FAM124B, FAM13B, FAU, FBXO33, FCN1, FCN2, FEM1B, FGR, FHL1, FLOT2, FMNL1, FOSB, FOSL1, FOSL2, FOXO1, FPR1, FXYD6, FXYD6P3, FYTTD1, G0S2,
GABARAPL1, GABARAPL3, GBP1, GBP2, GBP3, GGTA1, GNA15, GNAI1, GNAQ, GP9, GPR183, GPSM3, GRAMD1A, GRINA, GSTM1, GSTM2, GSTM5, H2AC4, H2AC8, HBA1, HBA2, HBEGF, HBP1, HIF1A, HLA-DOA,
HLA-DQA1, HLA-DQA2, HLA-DQB1, HLA-DQB2, HOPX, HOXA5, HYI, ID2, ID3, IDS, IER5, IFI27, IFI27L1, IFI27L2, IFI30, IFITM1, IFITM3, IGF2, IGLL1, IGLL5, IGSF8, IL18, IPO4, IRF2BP2, ISCA1,
ISG20, ITM2C, JAK3, JOSD1, JUN, JUNB, JUND, JUP, KANSL1, KBTBD2, KCTD20, KDM1B, KLF10, KLF2, KLF3, KLF6, KLHL15, KLRB1, LAPTM4A, LATS1, LATS2, LPAR2, LPAR6, LRRC8A, LST1,
LTB, LYPLA1, LYRM9, LYSMD3, MAFF, MAL, MAP3K8, MAPK11, MAPK3, MAPKAPK2, MAPRE1, MBOAT7, MCL1, MDK, MED17, MED26, MEX3C, MGLL, MICAL1, MICOS10-NBL1, MIDN, MLLT3, MMP28, MPL, MSI2,
MSL2, MSRA, MSRB3, MTARC2, MVP, MXI1, MYL9, MYLIP, MZB1, NAMPT, NBL1, NCK1, NDEL1, NFE2L2, NFIL3, NFKBIA, NFKBIZ, NINJ1, NLRP3, NPR3, NR1D2, NR1H2, NR4A1, NR4A2, NR4A3,
NRIP1, NUDT16L1, NXF1, OPTN, OSER1, OTUD1, P2RX4, PABPC1, PABPC3, PARP10, PARP16, PARP6, PCED1A, PCGF5, PDE4B, PDE4D, PDK2, PDZD8, PELI1, PER1, PF4, PF4V1, PFKFB3, PGGHG, PIK3IP1,
PIK3R1, PIM2, PLAGL1, PLAUR, PLEKHF2, PLEKHM2, PLSCR3, PMAIP1, PNMT, PNPLA8, PNRC1, PPBP, PPM1F, PPP1R15A, PPP1R2, PPP1R2B, PPP1R2P1, PPP3CC, PPP4R2, PPTC7, PRKCH, PTGER4, PTK2B, PTMS, PTP4A1,
RAB33A, RAMP1, RAMP2, RBBP6, RBM3, RBM38, RBM39, RBM4, RBM7, RBPMS, RELA, RELB, RGL2, RGS1, RGS2, RHOB, RHOH, RIOK3, RIPK2, RIT1, RNF11, RNF19A, RP2, RPL10A, RPL30,
RPS15A, RPS18, RPS27, RPS29, RPSA, RPSA2, RSBN1, RUNX1, S100A8, S100A9, SAT1, SATB1, SBDS, SCRN2, SDE2, SEPTIN5, SEPTIN6, SERF2, SERTAD2, SFXN3, SHFL, SIGLEC6, SIK1, SIRT2, SKAP1,
SKI, SLC2A14, SLC2A3, SLC35D2, SMIM11, SMIM24, SMIM3, SOCS3, SORBS3, SPARC, SPINK2, SPOCK2, SPRY1, SPTY2D1, SRSF5, STIM1, STK17B, STMN3, STX16, TAF7, TAMALIN, TAPBPL, TCTA, TFB2M, TFPI,
TGFBR2, TGFBRAP1, THBS1, TIPARP, TMBIM1, TMEM243, TMEM91, TMUB2, TNFAIP3, TNFRSF14, TNFRSF21, TNFSF10, TOX, TP53INP1, TPM2, TPPP3, TRAPPC6A, TRIB1, TSC22D3, TSPAN2, TSPYL2, TSPYL4, TUBA1A, TUBB4A, TWF1,
UBALD2, UBB, UBC, UCK1, UNC119B, USPL1, VAMP2, VPREB3, WDR13, WSB1, XRN2, YPEL5, YTHDF3, ZBTB1, ZBTB21, ZFAND2A, ZFP36, ZMYM5, ZNF267, ZNF280D, ZNF394, ZNF496, ZNF711, ZP3, ZYX

Gene list: PMC6787028-41467 2019 12518 MOESM10 ESM.xlsx-Erythroid Gene Sets-CD34-BFU DOWN
Study: PMC6787028
